Organism: Mus musculus
Source: MSigDB 2026.2.Mm, GO biological process

Members (48):
Apoa1, Dpp4, Efna5, Epha7, Flrt2, Flrt3, Igfals, Itgav, Itgb3, Lgr4, Nrg1, Nrg3, Nrp2, Ntn1, Pdgfa, Plxna3, Plxna4, Rhoa, Robo1, Robo2, Rtn4r, Rtn4rl1, Ryk, Sema3a, Sema3b,
Sema3c, Sema3d, Sema3e, Sema3f, Sema3g, Sema4a, Sema4b, Sema4c, Sema4d, Sema4f, Sema4g, Sema5a, Sema5b, Sema6a, Sema6b, Sema6c, Sema6d, Sema7a, Slit1, Slit2, Slit3, Unc5c, Wnt5a

Set: GOBP_NEGATIVE_CHEMOTAXIS
negative chemotaxis
Exact source: GO:0050919
